Relations of Homo sapiens ZNF479 in curated interaction databases, through Pathway Commons

ZNF479 interacts with BRAP (IntAct/BioGRID) [PMID 25820252]; GOLGA6L9 (IntAct/BioGRID) [PMID 32296183]; KRTAP10-6 (IntAct/BioGRID) [PMID 32296183]; KRTAP5-7 (IntAct/BioGRID) [PMID 32296183]; MDFI (IntAct/BioGRID) [PMID 32296183]; STX1A (IntAct/BioGRID) [PMID 32296183]; ZNF254 (IntAct/BioGRID) [PMID 28514442, 33961781].